Organism: Homo sapiens
Source: Probes & Drugs

Targets (4):
- CTSB (cathepsin B): biochemical pActivity 5.32
- CTSK (cathepsin K): biochemical pActivity 9.52
- CTSL (cathepsin L): biochemical pActivity 6.06
- CTSS (cathepsin S): biochemical pActivity 6.62

Compound: PD085323
